Organism: Mus musculus
Source: singleCellBase
Tissue: Intestine

Markers, PMID 32027840 (1):
- Cdkn2a (cyclin dependent kinase inhibitor 2A)

Markers, PMID 32027840 (1):
- Cdkn2a (cyclin dependent kinase inhibitor 2A)

Cell type: Ta cells, Intestine
Papers: Replicational Dilution of H3K27me3 in Mammalian Cells and the Role of Poised Promoters
